Organism: Ambystoma mexicanum
Source: singleCellBase
Tissue: Limb

Markers, PMID 30262634 (1):
Trac

Cell type: Cluster 8, Limb
Papers: Single-cell analysis uncovers convergence of cell identities during axolotl limb regeneration
